sphingosine metabolic process
Danio rerio, Gene Ontology annotations

The chemical reactions and pathways involving sphingosine (sphing-4-enine), trans-D-erytho-2-amino-octadec-4-ene-1,3-diol, a long chain amino diol sphingoid base that occurs in most sphingolipids in animal tissues.

Identifier: GO:0006670
Synonyms: (4E)-sphing-4-enine metabolic process; (4E)-sphing-4-enine metabolism; sphing-4-enine metabolic process; sphing-4-enine metabolism; sphingosine metabolism
Parent terms: is a diol metabolic process; is a sphingoid metabolic process
Child terms with annotated genes: sphingosine biosynthetic process (4)
Aspect: biological process
Evidence codes: IBA biological aspect of ancestor; IMP mutant phenotype; ISS sequence or structural similarity

Genes annotated directly (4):
- sgpp1a (sphingosine-1-phosphate phosphatase 1a): involved in, IBA
- sphk2 (sphingosine kinase 2): acts upstream of or within, IMP PMID:28956531
- asah2 (N-acylsphingosine amidohydrolase 2): involved in, ISS
- sgpp1b (sphingosine-1-phosphate phosphatase 1b): involved in, IBA

Further genes annotated to more specific terms (3):
acer2, acer3, agk
